# Notch2 (notch 2)

Organism: Mus musculus
Source: TFLink, small-scale evidence

Targets (5):
- Gzmb (granzyme B): inferred by curator [TRRUST]; PMID 18724371, 29087512
- Hes1 (hes family bHLH transcription factor 1): inferred by curator [TRRUST]; PMID 23267012, 29087512
- Notch3 (notch 3): inferred by curator [TRRUST]; PMID 29087512, 18155189
- Tcf3 (transcription factor 3): inferred by curator [TRRUST]; PMID 9528794, 29087512
- Tcf7l1 (transcription factor 7 like 1 (T cell specific, HMG box)): inferred by curator [TRRUST]; PMID 9528794, 29087512
